Transcription factor: SIX2 (SIX homeobox 2)
Species: Homo sapiens
Database: ChEA3 tissue library, ovary
Content: genes co-expressed with the factor in samples of this tissue

Co-expressed genes (300):
IGHVII-53-1, LLPAC-136A2.1, RP11-22C8.1, RP11-701P16.3, SLC2A7, RBM22P7, AC024082.3, PLA2G12AP2, UBE2V1P9, RPL19P1, ELOCP3, MTATP6P17, RP11-747H12.3, RP11-97F8.1, RP11-266I3.8, RP11-443I9.1, ATP5MGP2, GHC-1077H7.2, RPL34P27, DRAXINP1, RP11-521C20.1, MTND1P3, RP11-1100L3.4, RBM22P6, MTCYBP24,
RP11-478C6.1, OR2AG2, CTD-2501B8.5, OSBPL9P4, RP11-115P21.1, RP1-315G1.1, OR2S2, AC006987.6, SRSF10P1, RP11-388G3.1, CRYBA4, RPL7P25, OR52A1, MYF5, RPL7L1P12, CCT7P1, AC003045.1, GAD1, USP12PY, RPL7L1P11, CTD-2290C23.1, RP11-379B18.1, RPS3AP14, IL27, MTND2P5,
SLN, ADH7, OR8B9P, IP6K2, SMARCE1P3, PSG10P, MTND4P21, RP11-768G7.1, AC007279.2, RP11-14I17.1, RP11-819M15.1, RP11-159H20.3, RP11-164H5.1, C20orf173, CTC-458A3.1, CIR1P1, RBMS2P1, UBE2F-SCLY, TEKT3, SULT1C5P, DMRTC1, KRT18P27, CDH10, MYL7, RPS7P11,
PJVK, TBC1D28, FAM181B, SEPTIN10P1, DPY19L2P4, NT5DC4, FUT1, NF1P4, AGGF1P8, AICDA, RP11-1021N1.1, TYR, MKRN9P, LHX3, SIRAL2, RPL21P135, OSTCP2, SERPINA2, RADIL, ATCAY, RPSAP33, RP11-472B18.1, OR1J2, SLC7A15P, DDX6P2,
SULT1E1, FKBP4P6, RP11-632K21.3, PSMD10P2, PQBP1, CHST8, CAMKV, SLC32A1, CDK5R2, SPACA7, OR2B6, MTND5P1, NPHS1, INSL6, RP1-131F15.2, CTD-3092A11.3, CCR6, RP11-471G13.5, RP1-309K20.6, VDAC1P8, RP11-694I15.7, ENPP7P2, DMP1, DMRTC1B, RPL34P1,
SPEF1, CTC-559E9.6, CADM1, RPL7AP60, ZNF781, TUBB8P9, NLRP2B, RP1-40G4P.1, TRPV6, C12orf42, CCDC102B, RBBP8P1, RP11-182N22.7, CTC-559E9.12, PNLIP, RP11-449L13.2, RP11-551L14.8, AURKC, AC006026.1, SMAD1, KHDC1L, RPLP0P6, LSG1, CLEC1A, PLK4,
OR2G3, LINC02898, MAGEB18, HMGA1P2, GPR4, AF186192.5, HSD3BP4, RP11-362F19.2, ZNF536, RP11-403D15.1, SLC38A5, RP4-801G22.3, CCNB3, AC002310.17, OLA1P2, RP11-424C20.2, STK31, RP11-128A6.3, PRSS42P, KRT8P39, MSC, GUSBP8, CCNHP1, STOML1, HNRNPA1P6,
ZCWPW2, KLF14, RP11-651P23.4, VDAC2P4, EFCAB8, SPMIP5, RP11-111H13.1, GML, SLC7A10, TRIM73, PES1P2, OPALIN, FTHL17, GNRHR, PRAMEF34P, COL4A5, CTB-23I7.3, C1orf226, ENKUR, U51561.1, HSP90AB2P, SRSF12, RBMX2, PRAMEF14, RP13-88F20.1,
HMGB1P8, EFTUD2, AC063976.7, WDR87, AC009120.8, DIRAS2, AC008132.13, MKRN4P, RBMX2P5, RXRG, C1GALT1P2, RP11-820K3.3, DRC11L, BTN2A3P, RP11-561N12.5, MYO3B, GOLGA7B, AC068135.1, DBF4B, GCNT4, RP11-87C12.2, UNC119B, RP11-453N18.1, OLFM5P, RALYL,
DYDC1, LENG9, FOXP2, AC073310.4, CPSF1P1, TMC2, TRBV29-1, KDM5D, RP11-690C23.5, ABCC13, SMC1B, ARIH2P1, CEP126, TMEM163, BARD1, RP11-411B10.4, MPHOSPH9, MYO5BP2, MBTPS2, LRRIQ4, HOXA6, ZC3H12B, THAP8, RP11-371E8.4, CTD-2554C21.2,
OR51V1, EFCAB12, SLC25A6P3, FAR2P1, RPS3AP12, ARRDC5, ZNF233, ZNF20, KCNK12, RP11-567M21.3, CDH20, SERBP1P5, USP26, TBXA2R, TUBB8P2, PRDM8, RASGRP3, SLC35E4, MTF1, PSMD8P1, SYCE2, DNAJC16, ANKRD13C-DT, CORO2B, C15orf61,
RP11-136I13.1, CTD-2311M21.2, MYO5BP1, FTLP16, RSPH10B2, AC110299.5, CSH2, SGCA, NBR2, OR51R1P, GPR157, LGSN, NFXL1, AP000705.6, ETFBKMT, ZNF404, OR8B5P, FGF1, ST3GAL2, TSEN2, MAP1LC3B2, FAM133DP, ZNF416, ARSF, OR7E4P
